Organism: Homo sapiens
Source: Harmonizome dataset PID Pathways
Set type: pathway
Association: protein-pathway associations from curated pathways
Measurement: association by literature curation

Genes (8):
CRH, GNAL, GNB1, GNG2, MAPK11, MAPK14, MAPK8, MAPK9

Gene list: Rapid glucocorticoid signaling
Link: http://public.ndexbio.org/#/network/01db03fd-6195-11e5-8ac5-06603eb7f303
